Set: rp2
Species: Homo sapiens
Database: Harmonizome dataset GeneRIF Biological Term Annotations
Description: retinitis pigmentosa 2 (X-linked recessive). The RP2 locus has been implicated as one cause of X-linked retinitis pigmentosa. The predicted gene product shows homology with human cofactor C, a protein involved in the ultimate step of beta-tubulin folding. Progressive retinal degeneration may therefore be due to the accumulation of incorrectly-folded photoreceptor or neuron-specific tubulin isoforms followed by progressive cell death [provided by RefSeq, Jul 2008] (NCBI Entrez Gene Database, 6102)
Set type: biological term
Association: gene-biological term associations from literature-supported statements describing functions of genes
Measurement: association by literature curation

Genes (8):
RP2, CYP21A2, RPGR, TNPO1, IL4, REN, C4B, ARL3
